Disease: Experimental Leukemia
Species: Homo sapiens
Database: Rat Genome Database disease ontology annotations
Description: Leukemia induced experimentally in animals by exposure to leukemogenic agents, such as VIRUSES; RADIATION; or by TRANSPLANTATION of leukemic tissues.
Identifier: DOID:9004441
Synonyms: Animal Leukemia Model; Animal Leukemia Models; Experimental Leukemias
Parent terms: is a leukemia; is a Experimental Neoplasms
Evidence codes: EXP inferred from experiment; IMP mutant phenotype; ISO sequence orthology

Genes annotated directly (9):
- CBL (Cbl proto-oncogene): treatment, ISO PMID:20890046
- CBX7 (chromobox 7): ISO PMID:25434821
- PTPN11 (protein tyrosine phosphatase non-receptor type 11): EXP from CTD PMID:32417439
- LAT2 (linker for activation of T cells family member 2): EXP from CTD PMID:32587277
- NRAS (NRAS proto-oncogene, GTPase): induces, ISO PMID:9142215
- FGFR1 (fibroblast growth factor receptor 1): treatment, IMP PMID:22781593
- CDKN2A (cyclin dependent kinase inhibitor 2A): ISO PMID:10090949
- RUNX1 (RUNX family transcription factor 1): treatment, ISO PMID:19236814
- IL1A (interleukin 1 alpha): treatment, ISO PMID:2117483
